Diseases of the genitourinary system XIV GENITOURINARY
Homo sapiens, Enrichr library UK Biobank GWAS v1

Set type: genes mapped to variants associated with a trait
Resource: https://www.ukbiobank.ac.uk/tag/gwas/

Genes (24):
- AIF1 (allograft inflammatory factor 1)
- BTN2A1 (butyrophilin subfamily 2 member A1)
- CARMIL1 (capping protein regulator and myosin 1 linker 1)
- CLEC16A (C-type lectin domain containing 16A)
- EBLN1 (endogenous Bornavirus like nucleoprotein 1)
- FGFR2 (fibroblast growth factor receptor 2)
- FLOT1 (flotillin 1)
- H3C12 (H3 clustered histone 12)
- HLA-A (major histocompatibility complex, class I, A)
- HLA-B (major histocompatibility complex, class I, B)
- HLA-DRA (major histocompatibility complex, class II, DR alpha)
- HLA-DRB5 (major histocompatibility complex, class II, DR beta 5)
- MDC1 (mediator of DNA damage checkpoint 1)
- OR14J1 (olfactory receptor family 14 subfamily J member 1)
- PRKCQ (protein kinase C theta)
- SALL1 (spalt like transcription factor 1)
- SKOR2 (SKI family transcriptional corepressor 2)
- SYAP1 (synapse associated protein 1)
- TCF23 (transcription factor 23)
- TRIM26 (tripartite motif containing 26)
- TRIM27 (tripartite motif containing 27)
- UBD (ubiquitin like modifier D)
- ZKSCAN8 (zinc finger with KRAB and SCAN domains 8)
- ZNF184 (zinc finger protein 184)
